Organism: Mus musculus
Source: miEAA, miRTarBase mature

microRNAs (2):
mmu-miR-7b-5p, mmu-miR-9-5p

microRNA set: E130309D14Rik
